regulation of glucocorticoid biosynthetic process
Mus musculus, Gene Ontology annotations

Any process that modulates the frequency, rate or extent of the chemical reactions and pathways resulting in the formation of glucocorticoids.

Identifier: GO:0031946
Parent terms: is a regulation of glucocorticoid metabolic process; is a regulation of steroid hormone biosynthetic process
Regulates: regulates glucocorticoid biosynthetic process
Child terms with annotated genes: negative regulation of glucocorticoid biosynthetic process (5); positive regulation of glucocorticoid biosynthetic process (4); regulation of cortisol biosynthetic process (7)
Aspect: biological process
Evidence codes: IMP mutant phenotype

Genes annotated directly (1):
- Nr3c1 (nuclear receptor subfamily 3, group C, member 1): acts upstream of or within, IMP PMID:7628695

Further genes annotated to more specific terms (11):
Atp1a1 Bmp2 Bmp5 Dgkq Dkk3 H6pd Mc2r Nr5a2 Pomc Rest Wnt4
